Organism: Homo sapiens
Source: Harmonizome dataset GO Biological Process Annotations
Set type: biological process
Association: gene-biological process associations from curated gene annotations
Measurement: association by literature curation

Genes (12):
CNPY2, EDN1, FGF21, HDAC1, HDAC2, HDAC6, HIF1A, HNRNPK, HOXA5, NR1H3, NR2F1, SCAP

Gene list: positive regulation of receptor biosynthetic process
Any process that increases the frequency or rate of receptor biosynthesis. Receptor biosynthesis is the collection of chemical reactions and pathways resulting in the formation of a receptor molecule, a macromolecule that undergoes combination with a hormone, neurotransmitter, drug or intracellular messenger to initiate a change in cell function. (Gene Ontology, GO_0010870)
Link: http://amigo.geneontology.org/amigo/term/GO:0010870
